Organism: Canis lupus familiaris
Source: Gene Ontology annotations
Aspect: biological process
Evidence codes: IBA biological aspect of ancestor; IEA electronic annotation

Genes annotated directly (7):
- ARHGAP17 (Rho GTPase activating protein 17): involved in, IBA
- ARHGAP25 (Rho GTPase activating protein 25): involved in, IBA; IEA
- ARHGAP45 (Rho GTPase activating protein 45): involved in, IBA
- CD2AP (CD2 associated protein): involved in, IEA
- CGNL1 (cingulin like 1): involved in, IEA
- GMIP (GEM interacting protein): involved in, IBA
- SH3BP1 (SH3 domain binding protein 1): involved in, IBA; IEA

Further genes annotated to more specific terms (29):
- ARHGAP24 (Rho GTPase activating protein 24)
- ARHGAP30 (Rho GTPase activating protein 30)
- ARHGAP44 (Rho GTPase activating protein 44)
- CCDC125 (coiled-coil domain containing 125)
- DLC1 (DLC1 Rho GTPase activating protein)
- EPHB2 (EPH receptor B2)
- FLCN (folliculin)
- HEG1 (heart development protein with EGF like domains 1)
- KCTD10 (potassium channel tetramerization domain containing 10)
- KCTD13 (potassium channel tetramerization domain containing 13)
- LZTR1 (leucine zipper like post translational regulator 1)
- MFN2 (mitofusin 2)
- MYOC (myocilin)
- NUP62 (nucleoporin 62)
- RASA2 (RAS p21 protein activator 2)
- RASA3 (RAS p21 protein activator 3)
- RASA4B (RAS p21 protein activator 4B)
- RASAL1 (RAS protein activator like 1)
- RASAL3 (RAS protein activator like 3)
- RASIP1 (Ras interacting protein 1)
- SCAI (suppressor of cancer cell invasion)
- SPRY1 (sprouty RTK signaling antagonist 1)
- SPRY2 (sprouty RTK signaling antagonist 2)
- SPRY3 (sprouty RTK signaling antagonist 3)
- SPRY4 (sprouty RTK signaling antagonist 4)
- STAMBP (STAM binding protein)
- SYNGAP1 (synaptic Ras GTPase activating protein 1)
- TGFB2 (transforming growth factor beta 2)
- TNFAIP1 (TNF alpha induced protein 1)

GO term: negative regulation of small GTPase mediated signal transduction
Any process that stops, prevents, or reduces the frequency, rate or extent of small GTPase mediated signal transduction.
Identifier: GO:0051058
Synonyms: down regulation of small GTPase mediated signal transduction; down-regulation of small GTPase mediated signal transduction; downregulation of small GTPase mediated signal transduction; negative regulation of small GTPase-mediated signal transduction
Parent terms: is a regulation of small GTPase mediated signal transduction; is a negative regulation of intracellular signal transduction
Regulates: negatively regulates small GTPase-mediated signal transduction
Child terms with annotated genes: negative regulation of Rac protein signal transduction (2); negative regulation of Rho protein signal transduction (11); negative regulation of Ras protein signal transduction (16)
